Organism: Homo sapiens
Source: Probes & Drugs

Targets (5):
- FLT3 (fms related receptor tyrosine kinase 3): inhibitor; biochemical pActivity 7.21; cellular pActivity 6.06
- JAK1 (Janus kinase 1): inhibitor; biochemical pActivity 7.38
- JAK2 (Janus kinase 2): inhibitor; biochemical pActivity 8.52; cellular pActivity 7.12
- JAK3 (Janus kinase 3): inhibitor; biochemical pActivity 7.03
- TYK2 (tyrosine kinase 2): inhibitor; biochemical pActivity 7.12

Compound: JAK2-IN-7
